Organism: Homo sapiens
Source: Enrichr library Rummagene signatures
Set type: gene sets mined from supplementary tables of open-access papers
Resource: https://rummagene.com/

Labelled down (868):
PSMD2, ECT2, SF3B2, LSM5, XRCC6, NDUFAB1, CENPF, POLD2, ORC6, IGFBP4, VPS26A, UBE2S, BRCA1, UHRF1, MTHFD2, MXD3, EEF1AKMT2, MRPL21, CDC45, MRPL28, HSP90AA1, MID1IP1, FEN1, MED28, CLIC3,
MRPL37, STIP1, LAS1L, GEMIN2, EMC9, F12, NOC3L, LSM6, ERH, NAA15, DESI2, TOMM22, MAGOHB, GCAT, CDCA4, WDR43, SRSF2, NAA38, PM20D2, TROAP, MLPH, KRT8, H1-0, CLPP, PURA,
C1D, INSIG1, AURKB, LYPLA1, RRM2, DEK, HCFC1R1, DEPDC1, UBE2C, PTTG3P, NUF2, HAUS1, DHCR7, SPTSSA, H4C6, PDHB, ANP32E, IDH3A, ITGB3BP, CNBP, RMND1, SLC1A5, SNRPF, DMKN, MRPS10,
RNASEH2A, MRPL1, TIMCC, NDUFB6, CREB3L4, NDUFV1, WDR4, SLC27A6, BUB3, FAM86B2, GNAI3, RAC3, RACGAP1, MDH2, ISOC1, CDC5L, KCTD3, CYCS, CHAF1A, ZWINT, NDUFA9, DPY30, MICU2, OIP5, TBL1X,
PDCD4, GET1, MCM3, LSM3, ASF1B, ANP32B, CA12, KPNA2, SHMT2, TRAP1, TRA2B, MRPS26, SELENOF, NELFCD, NDUFAF2, MRPS2, PGK1, DSCC1, TMPO, S100A7P3, RPN1, SAR1A, CCDC170, CKLF, G6PC3,
MRPL54, NASP, KIF22, NDUFAF4, CENPU, STC2, RMI2, WDR73, PCP4, SKA2, ANAPC7, H4C4, MKI67, IGFBP2, C1QBP, OSTC, SMC4, VRK1, CETN2, PMF1-BGLAP, DDB1, NDUFC1, EIF2S2, FABP5, RAD51C,
MND1, GINS2, GREB1, PRDX1, PSMC1, TECR, RBM14-RBM4, ATP5F1A, SLC25A5, DIMT1, SKIC8, UBE2M, ALYREF, THOC3, STARD10, PDIA3, PAICS, AIMP2, KRR1, ZWILCH, ACTR6, NUSAP1, COPS9, TAF9, ZNF106,
PKMYT1, RHNO1, HSP90B2P, EXOSC2, AAAS, MTCH1, NUDC, CCT5, EBP, PPP2CA, CFAP298, SPDEF, SPC24, RBM14, RPA3, USP46, CDC123, OAT, TSFM, PRDX3, HELLS, MRPS27, NDUFA5, NARS2, UNG,
CACYBP, HMGN2, NMT1, EEF1E1, H4C2, TIMM8B, H2AX, EIF4A3, BUD23, RPUSD1, FABP5P3, CYC1, COX7A2L, GLRX5, YBX3, ARL1, PNN, HSP90AB1, CCT2, SMC1A, SLC25A11, WDR5, KRT18, CDKN3, DDX56,
MDH1, MRPL48, USP14, SMARCA5, HPDL, RMND5B, CBX5, HAT1, IMP3, FDPS, FBXO5, H4C16, RCC1L, RFC5, MAK16, RANBP1, BEX3, GTSE1, MRFAP1L1, DCXR, PSMG1, ALKBH2, PDAP1, CD320, HNRNPCL1,
RPS23, NCAPH2, HENMT1, HMGB1, RNASEH2B, CCDC34, IMP4, PNP, GSTO1, THOC6, HADH, GMPPB, SNRPD1, ALG3, MATK, ABCE1, RPA2, HMBS, CDC20, DDX39A, DNAJC19, CHCHD3, GSTO2, MRPL51, ARL2,
MRPL12, WDR18, SAE1, CCNB1, TKT, MT1X, DPH5, ELAC2, NDUFB9, H2AJ, BABAM1, MRPL44, NUP37, NT5C3A, PRPF19, GAPDH, H4C13, ATIC, MRPL15, SLC16A1, EXOSC3, DKC1, TYMS, EZH2, METTL21A,
RBBP7, PFKP, TBCC, BLVRB, SPC25, GSPT1, MYBL2, ESF1, COPS6, ITGAE, POLR1H, NDUFS6, TFAP2C, MRPL3, SDHA, AREG, ELP5, SERTAD4, HMGB2, CENPW, ID2, HNRNPD, GTPBP4, BANF1, THRAP3,
ACTL6A, SERBP1, HNRNPF, SLC27A3, NOC2L, HMG20B, HSPE1, SRSF7, CKS2, ATP5F1B, YARS2, HMCES, LUC7L2, GADD45GIP1, GSTM3, TMED9, OAZ1, MRPS11, HAX1, PAF1, NUCKS1, EIF5A, HDAC1, RAE1, CCT4,
ATAD2, CMSS1, NME1, B4GALT7, HMGN3, CCNB2, CISD3, FKBP4, GATAD2A, MIS18A, IL24, ATP5PB, DTD1, MAT2A, TRIP13, SYNCRIP, MRPS34, FKBP3, FDFT1, WDR77, WDR74, HACD3, LRR1, PCK2, CYB561,
BOD1L2, ATP5ME, PPA2, IMPA2, SNRPC, PIGT, ZNHIT3, TIMM8A, PSMA5, DNAJC9, NUP85, GGCT, PDCD7, NUCLEOLIN, PHB1, TFF1, UQCRC2, RNASEH2C, COPRS, LY6E, DGCR6L, PBK, MAD1L1, PARP1, EMP2,
PRPF31, HNRNPR, FANCI, NUDT5, S100A7A, BRIX1, KIF23, MTDH, HIBCH, TRMT112, CDCA8, ALKBH5, RFC3, PHF19, HNRNPCL2, SUCLG1, PDZK1P1, RRP7A, SNRNP27, ACAT2, DCTPP1, MEST, PSMD8, EXOSC9, TIMM50,
CKS1B, TMEM106C, KIF20B, GLOD4, ADH5, SNRPB, MCM10, MGP, PPIF, UTP11, EIF2D, TST, RNFT1, GLO1, MAGOH, ATXN10, PAXX, BOLA3, PDZK1, HDHD5, CHCHD1, LDHA, HILPDA, NOP16, MRPS5,
RPS2, CDK4, SLC3A2, VPS25, RAN, CHEK1, BIRC5, CCT8, H1-10, PHGDH, RRP9, TSN, ESD, SIVA1, MMAB, TUBD1, POLR3K, ZMYND8, CCT3, MTCH2, STMN1, KLHDC4, TMED2, TOMM70, NUDT1,
EIF1AY, NOP56, AIMP1, SLF1, SMC2, SNRPE, GFRA1, PDIA6, U2SURP, MAD2L1, S100A7, HNRNPH3, G2E3, MRPS30, CEP20, MTHFD1, PRDX4, AIFM1, CALM1, RFC2, TCOF1, ACO2, LSM7, NHERF1, MCM7,
FAM162A, PSIP1, MRPL46, NDUFS3, THOP1, DCPH1, TPD52L1, TUBB, SUCLA2, CRELD2, FBP1, CCDC86, EIF2S1, EWSR1, HMMR, HLTF, TSPAN13, CHCHD6, MTX1, TRAPPC2L, TRMU, PSMA3, THOC7, SLC26A2, MZT1,
EIF4E, SSBP1, SSR3, H2AZ1, ENO1, DTYMK, COX6C, BCAT2, COX7B, SLC39A3, SGO2, TK1, MACROD1, PUF60, UQCRFS1, ALG8, MGST1, GAMT, SACK1D, HRAS, DDX46, HINT1, EIF5AL1, MRPL34, HNRNPAB,
GON7, TUBA1B, BOD1, PEBP1, RRM1, LIG1, PSMA4, CLNS1A, PPP1CA, PTTG1, DYNLT2B, YBX1, HNRNPDL, NDUFC2-KCTD14, PPP1CC, RAD1, PRIM1, SLC25A26, NPM3, ILF2, RTF1, SNRPG, TMEM183BP, NHP2, LYAR,
CDCA5, SSRP1, MRM2, MIS18BP1, RUVBL1, HSF1, HNRNPU, SMC3, RNPEP, TOP2A, HPRT1, FUCA2, CENPK, SRSF3, EXOSC8, EED, PRPF38A, FAM86B1, EIF1AX, ADK, DOK7, EXOSC5, THAP11, PPAN-P2RY11, JMJD6,
CENPN, ISOC2, RHOBTB3, MTRFR, SORD, GMNN, SSB, RSL1D1, SFPQ, PLK1, ECI2, SEPTIN11, LSM4, COX20, ANXA6, TMEM97, PCNA, METTL26, SNAPC2, CHD4, MRGBP, SLC25A10, TMEM223, TRIAP1, MRPL22,
YWHAH, ENSA, TMEM18, NAE1, ECI1, RPF2, H4C8, CDCA3, CDK1, LAMP2, CHEK2, ANXA7, AHSA1, UQCC3, KLHDC3, SGO1, DNAJC2, TPX2, MRPL13, HSPBP1, HNRNPCL4, RPIA, EGR3, ADI1, DHFR,
PRC1, ASS1, CENPM, SNU13, CKAP5, PITHD1, VKORC1L1, LUC7L3, PRLR, NOB1, IL20, SKA3, EBNA1BP2, ACADM, EEF2KMT, MRPL18, TCEA1, DUT, BOP1, PGP, SIAH2, PCLAF, TOB1, H4C3, KIFC1,
H4C5, MCM6, H4C11, SLC27A5, SMAGP, PYCR1, KPNB1, TPI1, UMPS, XRCC5, SNRPD2, UBE2T, HSP90B1, HSP90AA4P, POLA2, KIF2C, TTC39A, TFAM, GATA3, BCL2, APIP, TIMM13, H4C12, MOCS2, VDAC3,
MRPL57, SNRPGP15, DNMT1, XBP1, PLA2G12A, ATP5MC3, HNRNPM, YIF1A, MRPL55, PTGES3, LMNB1, LRRC45, TOMM40, GMPR2, PARPBP, SMIM30, H4C9, MRTO4, MRPL17, ZNF207, H4C15, EIF5, NPY1R, DEGS2, PTTG2,
RAD51AP1, NPM1, PGRMC1, RP9, PIN1, NDUFB10, CDT1, CCT7, VMA12, ACD, BRIP1, GPATCH4, TBL1Y, CCNA2, KHSRP, RBMX, PCMT1, TUBB4B, SNRPA1, TCP1, HSPA14, MRPL35, DYNC2I2, RBM25, COPE,
DBF4, FOXM1, MRPS18B, OXCT1, TIMM10, CDC6, SNRNP25, SNRNP70, IER3IP1, SLIRP, VKORC1, PRR11, SAP30, PHB2, PKIB, PSRC1, RBFA, LAGE3, KNSTRN, TRIM28, ANLN, FBL, GNL3, METAP1, RRP7BP,
PAK4, GPSM2, AAMP, SPCS1, MCRIP2, APEX1, SELENOT, MRPL40, TMEM11, MRPL16, CSE1L, DHFR2, RAD21, ECHS1, H2AZ2, DNAJA1, PARD6B, DGCR6, TSEN54, PPIA, NUFIP1, MRPL11, RRS1, TMA16, ATP5MC1,
ISYNA1, BDH1, NDUFC2, BARD1, GGNBP2, TMEM183A, ARFIP2, SPCS2, EIF2A, POLR2H, PSMB6, H4C1, EIF2B1, TIMM9, H4C14, MORF4L2, TMEM138, CCDC85B, HSP90AB3P, HSPA8, SDHB, MRFAP1, POLR2E, CLSPN, RUVBL2,
SLC7A5, PMF1, HNRNPC, CMC2, NOL11, GOT1, CENPA, PRMT5, ASPM, UQCRFS1P1, TMEM64, ITPK1, ERG28, NABP2, MT2A, CINP, PRR7, TOMM7, PPP5C, CENPH, NOL10, ZNF703, DAD1, EMG1, SFXN4,
STRAP, TFF3, STOML2, PHF5A, SNX2, TYW3, MRPS12, PA2G4, DVL2, AURKA, HSPD1, GCHFR, TSEN15, HNRNPA2B1, TRUB2, USP1, PPAN, TEX30

Gene list: PMC6718416-41467 2019 11721 MOESM5 ESM.xlsx-preAdapted RF down-Unnamed 0
Study: PMC6718416
